UNC5C (Homo sapiens): relations recorded in MSigDB transcription factor motif sets

UNC5C has its expression controlled by ATF2; EGR1; EGR2; EGR3; GTF2A1; GTF2A2; HOXA5; HOXA9; MAF; MEIS1; NFIL3; STAT1; STAT2; ZIC1.